Organism: Homo sapiens
Source: Probes & Drugs

Targets (17):
- GSK3B (glycogen synthase kinase 3 beta): biochemical pActivity 4.3
- CDK2 (cyclin dependent kinase 2): biochemical pActivity 4.3
- TYK2 (tyrosine kinase 2): biochemical pActivity 4.3
- TEK (TEK receptor tyrosine kinase): biochemical pActivity 4.3
- CSNK2A2 (casein kinase 2 alpha 2): biochemical pActivity 4.3
- BTK (Bruton tyrosine kinase): biochemical pActivity 4.3
- TEC (tec protein tyrosine kinase): biochemical pActivity 4.3
- JAK3 (Janus kinase 3): biochemical pActivity 4.3
- LYN (LYN proto-oncogene, Src family tyrosine kinase): biochemical pActivity 4.3
- CCNE1 (cyclin E1): biochemical pActivity 4.3
- IRAK4 (interleukin 1 receptor associated kinase 4): biochemical pActivity 4.3
- LCK (LCK proto-oncogene, Src family tyrosine kinase): biochemical pActivity 4.3
- KCNH2 (potassium voltage-gated channel subfamily H member 2): cellular pActivity 5.72
- KCNA5 (potassium voltage-gated channel subfamily A member 5): inhibitor; cellular pActivity 7.34
- BMX (BMX non-receptor tyrosine kinase): biochemical pActivity 4.3
- JAK2 (Janus kinase 2): biochemical pActivity 4.3
- ITK (IL2 inducible T cell kinase): biochemical pActivity 4.3

Compound: BMS-919373
